Cell type: Astro_60, allen brain
Species: Homo sapiens
Database: Human Reference Atlas ASCT+B tables
Located in: brain
Organ: allen brain
References: Siletti, Kimberly et al. 2022. "Transcriptomic diversity of cell types across the adult human brain." bioRxiv. https://doi.org/10.1101/2022.10.12.511898; https://doi.org/10.1101/2022.10.12.511898

Gene markers (4):
APOE EDNRB LINC00499 TNC
